# PMC8269631-Table 9.Xlsx-Match To 28 Datasets down-Unnamed 1

Organism: Homo sapiens
Source: Enrichr library Rummagene signatures
Set type: gene sets mined from supplementary tables of open-access papers
Resource: https://rummagene.com/

Labelled down (17):
- CENPA (centromere protein A)
- CREG1 (cellular repressor of E1A stimulated genes 1)
- DUSP4 (dual specificity phosphatase 4)
- EFHD1 (EF-hand domain family member D1)
- F3 (coagulation factor III, tissue factor)
- FOXG1 (forkhead box G1)
- HBEGF (heparin binding EGF like growth factor)
- HOMER2 (homer scaffold protein 2)
- ID1 (inhibitor of DNA binding 1)
- ITGA6 (integrin subunit alpha 6)
- ITGAX (integrin subunit alpha X)
- LIPA (lipase A, lysosomal acid type)
- LRATD2 (LRAT domain containing 2)
- NFE2L2 (NFE2 like bZIP transcription factor 2)
- PDGFB (platelet derived growth factor subunit B)
- SRXN1 (sulfiredoxin 1)
- TGM2 (transglutaminase 2)

Study: PMC8269631
